Organism: Rattus norvegicus
Source: Gene Ontology annotations
Aspect: biological process
Evidence codes: IEA electronic annotation; ISO sequence orthology

Genes annotated directly (2):
- Slc22a13 (solute carrier family 22 member 13): involved in, ISO
- Slc5a8 (solute carrier family 5 member 8): involved in, IEA; ISO

GO term: nicotinate transport
The directed movement of a nicotinateacetate into, out of or within a cell, or between cells, by means of some agent such as a transporter or pore.
Identifier: GO:2001142
Parent terms: is a monocarboxylic acid transport; is a nitrogen compound transport
